Organism: Homo sapiens
Source: MSigDB C2, Enrichment Map gene sets

Genes (8):
AURKA, KIF15, KPNA2, NUMA1, RAN, RANBP1, RCC1, TPX2

Pathway: BIOCARTA_RANMS_PATHWAY
